Organism: Homo sapiens
Source: ChEA3 tissue library, ovary
Content: genes co-expressed with the factor in samples of this tissue

Co-expressed genes (300):
MARF1, TRRAP, H6PD, MTCL2, HIP1, SPEN, PTPRF, IGF1R, KMT2C, ARNT2, LRP1, INO80D, EPPK1, JUP, NHSL3, UBN2, ZMIZ1, AFF1, ZNF862, PRRC2B, ZBTB20, HECTD4, DDR1, HDAC4, RAI1,
SND1, PLXDC2, BICRAL, ATP2B4, HUWE1, ATP9A, TANC1, SRCAP, RP11-301M17.2, GAS7, ZKSCAN1, NUDT3, MRTFB, BACE1, CDH11, NSD1, EP400, AC104058.1, DIDO1, CLEC16A, NFIC, ZNF516, RNF213, SUSD6, SLCO3A1,
MXD4, COL1A1, TAPBP, LRP10, ZBTB7B, HTRA1, ZFHX3, ZNF687, EP300, KIAA1217, UPK3B, KLF9, ANTXR1, MYRF, PTGFRN, ZBED6, TSC22D4, ANKS1A, TBC1D2B, TTC28, PBX1, WWC3, C1R, DLG5, AP000769.1,
UNC5B, ASXL2, ASH1L, ZNF362, BCL9L, PLXNB1, CHD2, PML, FOXO3, MTRNR2L4, KMT2A, CTDSP2, CXXC5, AXIN2, EEF2K, NFIA, ITGB4, TET3, HID1, ALDH1A2, RORA, CRB2, VPS13D, CCDC8, UBE2H,
KMT2D, DAB2IP, SLC35E2B, TRIM56, NEO1, FAM53B, LPP, LONRF2, COL6A1, FBXW4, SH3PXD2B, COL1A2, MYH10, CTDSP1, FYCO1, CELSR1, ZNF704, PRMT2IP, AHDC1, COL6A3, NCOA1, SYNPO2, KLF13, AGO1, ARHGEF5,
ATOSA, SPTBN2, IRF2BPL, OBSCN, NYNRIN, PTP4A1P3, NCOR2, CAPN1, SELENON, FOXK1, AKIRIN1P1, PLXNB2, TNXB, PTPN14, MYO5B, STAT3, MYO5C, MYH14, PKP2, LMTK2, RP11-494K3.2, CHPF, CEP68, AAK1, PPL,
INTS3, SEMA5A, RNF44, BCL9, SLC22A23, MBNL3, ZFP36L1, RP11-379F4.1, HSPA12A, ZFP36L2, SRRM2, CDC42EP4, RNF43, RAB11FIP1P1, SPON2, MAU2, RNF150, APCDD1, TNRC6B, KIAA1671, SULF1, CLIC5, CRLS1, ELK4, USP54,
MAML3, TSHZ2, SLC38A10, DSCAML1, TBC1D16, PPP1R13B, GIGYF1, PDGFRA, DGCR2, CALB2, PRR12, SPRR2F, SLC45A4, MACF1, MAML2, GSE1, C1QTNF1, PCDHGA2, SCTR, PLEKHG1, SYNE2, GAS1, CREBBP, GARRE1, VANGL2,
CAMK1D, PCDH7, TNS3, RP11-136C24.1, LGALS3BP, C1orf198, WBP1L, MEGF6, RAB43, PCGF3, SNX1, EIF4EBP2, WASL, AKAP9, MYLIP, VGLL4, CDK14, TULP4, PBXIP1, KIDINS220, TRANK1, COL8A2, MEF2A, KDM4B, HINT1P2,
MAN2B2, MMP2, PDGFRB, RNF152, CLDN3, LAMB2, IL1R1, PNMA8B, BICDL1, CDK18, KDM7A, ZHX2, SARM1, SIPA1L1, MECP2, RUSF1, NPY1R, HCFC1, ZNF407, ZNF217, LRRN4, KDM5C, AKAP13, PRR14L, KCTD12,
CALCOCO1, PACS1, ARHGEF34P, NLGN4X, SIDT2, EPS8L1, NR2C2, KMT2E, VASH1, CHD3, CALHM2, CYBB, FOXO4, ZNF641, ARHGEF17, RP11-356I18.1, ZNF512B, LAMA5, MFGE8, RRBP1, DDX17, RP11-311B14.1, FOSL2, SMPD3, CARNS1,
RARRES2, SEPTIN9, GATAD2B, PLXND1, PATJ, MLXIP, TMEM94, DOK7, POU2F1, TNKS, ZMYM3, TLN1, ZNF609, C7, RAI2, CALD1, AC234582.1, FRMD4B, NUCB1, TRAPPC12, LSM1P1, RPRD2, RPL7L1P2, HIVEP2, PER1

Transcription factor: CUX1 (cut like homeobox 1)
